Set: NSUN4
Species: Homo sapiens
Database: Enrichr library BioPlex 2017
Set type: proteins that physically interact with the named protein or belong to its complex
Resource: http://bioplex.hms.harvard.edu/

Genes (16):
AURKAIP1 BPNT1 CA10 DENR FGF8 HSPD1 INSL3 KBTBD7 MND1 NKAPD1 RPL13 RPL18 RPL30 SLC25A41 SSMEM1 ZNF324B
